Organism: Canis lupus familiaris
Source: Gene Ontology annotations
Aspect: biological process
Evidence codes: IEA electronic annotation

Genes annotated directly (1):
- PERP (p53 apoptosis effector related to PMP22): involved in, IEA

Further genes annotated to more specific terms (1):
- EPHA2 (EPH receptor A2)

GO term: mammary gland duct morphogenesis
The process in which anatomical structures of the mammary ducts are generated and organized. Mammary ducts are epithelial tubes that transport milk.
Identifier: GO:0060603
Parent terms: is a epithelial tube morphogenesis; part of mammary gland morphogenesis; part of mammary gland epithelium development
Child terms with annotated genes: branching involved in mammary gland duct morphogenesis (1)
